Gilbert Disease (Disorder)
Homo sapiens, Harmonizome dataset DisGeNET Gene-Disease Associations

Link: https://www.disgenet.org/browser/0/1/0/C0017551
Set type: disease
Association: gene-disease associations curated from genetic association studies
Measurement: genetic association by data aggregation from genome-wide association and other genetic association studies

Genes (38):
UGT1A6, ABCC2, UGT1A3, PRKAA1, PPARA, UGT1A9, IL1B, NAT2, NT5C2, UGT1A5, G6PD, UGT1A1, CYP2D6, CHPT1, IBSP, SELP, UGT1A8, SLC35A2, DHDDS, ABO, UGT1A10, UGGT1, CYP2D7, ACP3, PRKAB1,
SLC10A2, CNDP2, GPT, NT5E, HFE, UROD, UGT1A4, IL6, NT5C3A, UGT1A7, PRKAA2, DPYD, ABCG5
